# ribosome-associated ubiquitin-dependent protein catabolic process

Organism: Caenorhabditis elegans
Source: Gene Ontology annotations
Aspect: biological process
Evidence codes: IBA biological aspect of ancestor; IEA electronic annotation

The chemical reactions and pathways resulting in the breakdown of a protein or peptide encoded by an aberrant message and associated with a stalled ribosome. Degradation is initiated by the covalent attachment of a ubiquitin group, or multiple ubiquitin groups, to the ribosome-associated protein.

Genes annotated directly (3):
- trip-4 (TRIP4/RQT4 C2HC5-type zinc finger domain-containing protein): involved in, IBA
- Y54E10A.11 (E3 ubiquitin-protein ligase listerin): involved in, IEA; IBA
- Y82E9BR.18 (Nuclear export mediator factor NEMF): involved in, IBA

Identifier: GO:1990116
Synonyms: ribosome-associated ubiquitin-dependent protein breakdown; ribosome-associated ubiquitin-dependent protein catabolism; ribosome-associated ubiquitin-dependent protein degradation
Parent terms: is a proteasome-mediated ubiquitin-dependent protein catabolic process
